ARNT2 (aryl hydrocarbon receptor nuclear translocator 2)
Homo sapiens, ChEA3 tissue library, liver

Content: genes co-expressed with the factor in samples of this tissue

Co-expressed genes (300):
ARHGEF17, NEO1, TMEM130, GAL3ST4, ZMIZ1, GLI2, ARMC9, KIRREL1, MAP4, PHLDB1, PCDHGC5, FMN1, TMEM132A, HOXB3, PEA15, PIP5K1C, ADGRB2, PARVA, EVC, MTCL2, PLCB4, ENAH, SLC4A3, PALLD, DLG3,
RAI1, CRMP1, APP, SMAD3, FZD7, CLIP2, CCDC74B, MRAS, CNTNAP1, PXDN, NTM, GJA3, PHLDA3, TP53BP1, LZTS2, PCDHGB5, HOXB5, SMARCD3, LTBP2, RTL6, ANGPTL2, CACNB3, FGF5, CCDC74A, PCDHGB7,
ZNF496, ARHGEF2, ABCC1, COL1A1, GPSM1, HUNK, ADGRA2, CTHRC1, ZNF532, DOCK1, ALDH1L2, KCTD10, MYL9, COL4A2, FKBP9, LZTS1, CYBRD1, UBE2Z, DBN1, PCDHGA11, TPM2, HOMER3, CSPG4, TAGLN, SYDE1,
HOXB6, KANK2, HIP1, NOTCH3, GLT8D2, NCS1, SYNC, DZIP1, LOXL1, SIX4, THBS2, KITLG, TMEM184B, SSC5D, DNAJC18, GXYLT2, CHRM2, CEP89, PKD2, PDLIM7, DIRAS1, DDR2, ZBTB4, SLC39A6, BCL9,
RUNX1, PCDH18, EPHB2, C14orf132, PCDHGB3, SERPINH1, RBMS2, ANO4, FAM171B, ITGB5, LPAR1, ITGB1, NALF1, CLIP3, PAPPA, TIMP2, F2RL2, ADAMTS12, MDGA1, MEX3B, SIX1, PCDHGA12, NUMBL, TMEM237, KCTD17,
NR2F2, ACTG2, MEIS3, RP11-178C3.8, SEL1L3, CSRNP2, PIANP, CHN1, SCARF2, IFT140, LDOC1, PCDHB10, CSNK1E, SHC1, NLGN2, EDIL3, TCF12, SH3RF3, FZD6, CRTAP, TBX2, C11orf87, BICD1, ANKRD52, FZD2,
TP53I11, MAP1A, RUSC2, PRKCA, THY1, FAT1, CTSK, ITGA11, ABL1, FRMD6, IRAG1, HOXB8, F2R, DYNC1I2, COL16A1, SLC41A1, CHST14, PRR36, SH3PXD2B, MPZL1, POGK, TMTC1, MRC2, SHANK1, UNC5B,
ATP6V1G2, ZNF618, TRERF1, BICC1, ARF3, DLGAP4, ACTA2, GREM1, PAQR5, LRRC49, PTPRG, IL17RD, CDH24, MEIS3P1, NAV3, DMWD, GABBR1, ATN1, DZIP1L, PFKM, GLI1, EFEMP2, FAP, COL6A1, GPC1,
SCD5, LIMK1, ADAMTS7, SPATS2, PCDHGC3, SYNJ2, DCTN1, TEAD2, TULP3, TSHZ3, SOCS5, ARHGAP22, TTC3, SEPTIN2, AC090094.1, ZFHX2, TWSG1, SYT13, COL4A1, SYT11, DRAM1, AFAP1, RP11-579D7.8, PPIP5K1, COL8A1,
PCDHGA4, WLS, NXPE3, PCDHGA6, ACTN1, ARMCX2, EPN2, SVEP1, NUDT11, PCDHB14, S1PR3, SSH1, ARID5B, CTXN1, GPR176, HDAC7, ABR, TRIM62, JAG1, TPBG, TNFRSF19, PLXNA3, FMN2, TRAF3, PDGFRB,
DNAAF9, PTPN14, PKD1, PDE5A, COL5A2, ZNF469, MYO1C, CDH13, LAYN, SIPA1L3, C1orf216, EMILIN1, JCAD, KCNK2, NIBAN1, EVC2, AC006987.4, CAMSAP2, GTF2IP4, PAMR1, PKNOX2, THSD4, CERS5, FMNL3, TXNRD1,
ADAMTS14, GDF11, CKAP4, PKNOX1, CEND1, CD44, MRTFA, EPHA10, IQSEC2, ANTXR1, EHD2, TWIST2, PCDHGB1, IQCE, CA11, ADCY6, NAV1, CNN2, PLBD2, NFIX, NXN, SCUBE3, SEPTIN8, MARVELD1, RP11-382A20.3
